Organism: Mus musculus
Source: miEAA, GO Annotations indirect mature

microRNAs (6):
mmu-miR-124-3p, mmu-miR-142a-5p, mmu-miR-3062-5p, mmu-miR-340-5p, mmu-miR-539-5p, mmu-miR-741-3p

microRNA set: condensed mesenchymal cell proliferation (GO:0072137)
